Organism: Drosophila melanogaster
Source: Alliance of Genome Resources disease annotations
Evidence codes: IEA electronic annotation

Associated genes (6):
- Spn75F (Serpin 75F): marker via orthology, IEA based on Serpina1 (Rno)
- Hsp60A (Heat shock protein 60A): implicated via orthology, IEA based on Hspd1 (Rno)
- glo (glorund): implicated via orthology, IEA based on Hnrnph1 (Rno)
- Hsp60D (Heat shock protein 60D): implicated via orthology, IEA based on Hspd1 (Rno)
- Hsp60C (Heat shock protein 60C): implicated via orthology, IEA based on Hspd1 (Rno)
- Hsp60B (Heat shock protein 60B): implicated via orthology, IEA based on Hspd1 (Rno)

Disease: orchitis
Inflammation of a TESTIS. It has many features of EPIDIDYMITIS, such as swollen SCROTUM; PAIN; PYURIA; and FEVER. It is usually related to infections in the URINARY TRACT, which likely spread to the EPIDIDYMIS and then the TESTIS through either the VAS DEFERENS or the lymphatics of the SPERMATIC CORD.
Identifier: DOID:2518
Synonyms: inflammation of testis; Orchitides; orchititis
Parent terms: is a testicular disease
